tcpobop
Homo sapiens, DSigDB

Evidence: PubChem bioassay activity

Targets (4):
- CRHBP (corticotropin releasing hormone binding protein): IC50_Mean 0.368 uM; IC50_Mean 18.0 uM
- CRHR2 (corticotropin releasing hormone receptor 2): IC50_Mean 0.368 uM; IC50_Mean 18.0 uM
- ESR1 (estrogen receptor 1): Potency 12.5893 uM
- MRGPRX1 (MAS related GPR family member X1)
